Organism: Homo sapiens
Source: TISSUES (Jensen lab), knowledge channel; confidence from 1 to 5
Aspect: BrendaTissueOBO

Genes annotated directly (1):
- COL2A1 (collagen type II alpha 1 chain): confidence 4, UniProtKB-RC

Term: sternum
A compound ventral bone or cartilage of most vertebrates other than fishes that connects the ribs or the shoulder girdle or both and in humans consists of the manubrium, gladiolus, and xiphoid process.
Identifier: BTO:0001302
Parent terms: is a bone
